# ZNF674 (zinc finger protein 674)

Organism: Homo sapiens
Source: ChEA3 tissue library, pancreas
Content: genes co-expressed with the factor in samples of this tissue

Co-expressed genes (300):
ZNF273, METTL2B, LRRC74B, ZNF383, CTB-134H23.3, TPTE2P2, TAF8, ZNF527, ZC3H8, ABHD1, PDE6A, S100PBP, HYKK, RP4-701O16.5, CFAP54, RHBG, AC073065.3, ZNF665, TMEM116, ZNF70, SLC52A1, CCL16, ZNF891, IDO2, MDS2,
MRPS17P1, TCEANC2, ZNF766, POU5F2, CFAP97D1, TSPAN10, NANOG, PCBD2, PSPN, PAAF1, ASB18, CHRM5, XPNPEP3, SLC51A, C9orf85, AMD1P4, OR7D2, KCNG4, MORN3, HERC2P5, ZNF713, MYCBPAP, TCF23, ADGRD2, OPHN1,
LRRC57, ZBTB8A, DRAXIN, HERC2P8, ZNF101, GYG2P1, C2orf92, LYPD5, FCAR, ZNF169, AP4S1, CTC-281F24.3, ZNF716, CYSLTR1, CYP3A43, GSG1, ZNF556, HTN3, RP11-111M22.2, TSEN2, MPV17L, SLC1A6, SFXN2, KCTD19, MDM4,
DNAAF1, ENPP6, NEDD4, MIPOL1, TMEM266, ESYT3, SAG, CRX, DFFB, CEACAM22P, EFCAB11, ZNF37BP, CCDC30, RILPL1, ATP1A4, ZBTB8B, ZNF675, XKR9, TNFRSF9, ASPA, GPALPP1, KIF6, XRCC2, SLC2A11, FAM227A,
SIGLEC10, NPAP1, POU5F1B, RP11-226E21.4, PPP5D1P, RP11-346I3.2, PLA2G2C, CFAP74, RP11-570L14.1, NPFFR1, ZNF490, ZNF234, ZNF793, AF111168.1, COL28A1, ZNF506, DHODH, ABCB5, ZNF26, RP11-484L7.2, CA5A, CYP4F8, C5AR2, CYP1A2, ZNF283,
SEPTIN7P2, ZNF233, FBXL20, TMEM45A, AC073333.1, CTD-2206N4.4, RPGRIP1L, NUBPL, IL12RB1, ZNF480, TMEM212, ODF2L, ZNF557, PCDHGA8, MAS1, REDIC1, ZNF605, C4orf36, L2HGDH, RP11-809N15.3, AC156455.2, DRC8, MMS22L, ZNF225, SH2D6,
GPR137C, HINFP, RP11-583F2.1, LRIG2, HAMP, SRGAP1, RPS6KA5, RNF125, RPL29P25, NLRP8, YWHAQP5, NEK5, ZNF8, CCDC150, CATSPERG, RPL23AP87, WDR93, ASB3, GABPB2, AC110926.4, NMNAT1, BCO2, SLC60A2, CNKSR3, PPARGC1B,
HLA-DQA1, MAPKAPK5, BMS1P1, ORC4, CTD-2521M24.4, RAD51D, CEP89, NIBAN3, BNIP3P28, RP11-804M7.1, LEP, RYR3, TRIM73, MORC4, RP11-229P13.2, RNFT2, ZNF493, AC105339.1, INGX, RP1-76C18.1, HRH4, METTL8, ZC3H12D, IZUMO2, INSL6,
CHST12, ZNF430, ZNF347, RP11-646I6.3, CTC-539A10.7, STKLD1, AC004813.1, HTN1, PDZD7, RPAP2, CCDC122, CRYBB2P1, RRN3P1, AC136289.1, BCAS4, SLC13A4, RP11-307A17.2, OTOA, ZNF829, GPR155, IFT38, PCDHGA6, ZNF789, SPN, IL40,
ZNF141, IGHVII-30-43, USP8, GPR82, C5orf63, GLB1L3, ZNF765, CCDC144A, RP11-648O15.1, EFHC1, RBM28, ZNF814, RSU1P2, RPLP0P2, AC012454.4, FAM221A, SPATA17, SPATA33, NOPCHAP1, PLEKHD1, ZNF19, RP11-58E21.1, TMEM192, INPP5B, C3orf62,
WNT9B, RP11-551L14.4, NKAP, STRC, NXNL2, ZBTB3, GK5, LCLAT1, STAC2, ODCP, CROCCP3, CATSPER2, PTCHD1, TMEM52B, RFTN2, USHBP1, CSTL1, SKINT1L, ADAM32, GEMIN6, MEIOC, ZNF429, TYW5, SCLY, USP49,
ADIPOQ, SMYD4, IARS2P1, ZBTB25, FAM186A, FBXO24, ZNF621, FAM241A, TPRXL, SFT2D2, SULT1B1, SLC35E3, RP11-504P24.3, HMGB1P39, MOBP, ZNF426, LRRC36, TIGD1, LDHAL6CP, C6orf163, CORIN, EFCAB6, GTF2IP7, AC005176.2, CCT6A3P
